Gene set: Type 1 diabetes E4 DM1
Species: Homo sapiens
Database: Enrichr library UK Biobank GWAS v1
Set type: genes mapped to variants associated with a trait
Resource: https://www.ukbiobank.ac.uk/tag/gwas/

Genes (11):
HLA-DQB1, IER3, INS, MAS1L, MICA, TH, TNXB, TRIM10, TRIM27, ZBTB9, ZKSCAN4
